Relations of Homo sapiens EBNA1BP2 in MSigDB transcription factor motif sets, through Pathway Commons

EBNA1BP2 has its expression controlled by ELK1; ETS1; GABPA; GABPB2; MYC; REPIN1; RFX1.